Gene set: PMC2148066__F6
Species: Homo sapiens
Database: Harmonizome dataset PFOCR Pathway Figure Associations 2023
Description: GenMAPP pathway showing changes in expression of the transcription factor PPARA and fatty-acid degrading enzymes upon fasting (Pathway Figure Optical Character Recognition, )
Study: PMC2148066
Link: https://pfocr.wikipathways.org/figures/PMC2148066__F6.html
Set type: pathway

Genes (17):
CPT2, ACADSB, LPL, CRAT, ACAA1, MET, ACADS, GPD2, ACADM, PECR, PPARA, ECHS1, EHHADH, HADHA, ACADVL, HADHB, ACADL
